Organism: Homo sapiens
Source: miEAA, GO Annotations indirect mature

microRNAs (47):
hsa-let-7a-2-3p, hsa-let-7a-5p, hsa-let-7g-3p, hsa-miR-103a-3p, hsa-miR-107, hsa-miR-1184, hsa-miR-1291, hsa-miR-1827, hsa-miR-186-5p, hsa-miR-192-3p, hsa-miR-199a-5p, hsa-miR-219b-3p, hsa-miR-302f, hsa-miR-3173-3p, hsa-miR-3612, hsa-miR-3929, hsa-miR-4310, hsa-miR-4478, hsa-miR-451b, hsa-miR-4539, hsa-miR-4649-3p, hsa-miR-4667-3p, hsa-miR-4680-5p, hsa-miR-4687-3p, hsa-miR-4695-5p,
hsa-miR-4700-3p, hsa-miR-4722-5p, hsa-miR-4768-3p, hsa-miR-485-5p, hsa-miR-490-3p, hsa-miR-5193, hsa-miR-5582-5p, hsa-miR-649, hsa-miR-650, hsa-miR-665, hsa-miR-6746-5p, hsa-miR-6749-3p, hsa-miR-6771-5p, hsa-miR-6808-5p, hsa-miR-6884-5p, hsa-miR-6887-3p, hsa-miR-6891-5p, hsa-miR-6893-5p, hsa-miR-7157-5p, hsa-miR-7158-3p, hsa-miR-7160-5p, hsa-miR-940

microRNA set: mRNA splicing, via endonucleolytic cleavage and ligation (GO:0070054)
